Organism: Homo sapiens
Source: Enrichr library Rare Diseases GeneRIF Gene Lists
Set type: genes associated with a disease
Resource: https://www.ncbi.nlm.nih.gov/gene/about-generif

Genes (137):
- ABL1 (ABL proto-oncogene 1, non-receptor tyrosine kinase)
- ACTA1 (actin alpha 1, skeletal muscle)
- ADIPOQ (adiponectin, C1Q and collagen domain containing)
- ALDH3A2 (aldehyde dehydrogenase 3 family member A2)
- ANKRD11 (ankyrin repeat domain 11)
- APOD (apolipoprotein D)
- AR (androgen receptor)
- ATM (ATM serine/threonine kinase)
- ATR (ATR checkpoint kinase)
- BANF1 (barrier to autointegration nuclear assembly factor 1)
- BLM (BLM RecQ like helicase)
- BRCA1 (BRCA1 DNA repair associated)
- BRCA2 (BRCA2 DNA repair associated)
- BRIP1 (BRCA1 interacting DNA helicase 1)
- C1R (complement C1r)
- C1S (complement C1s)
- CCNO (cyclin O)
- CCNT1 (cyclin T1)
- CD247 (CD247 molecule)
- CDK1 (cyclin dependent kinase 1)
- CDKN2A (cyclin dependent kinase inhibitor 2A)
- CHEK1 (checkpoint kinase 1)
- CXCL8 (C-X-C motif chemokine ligand 8)
- DHX36 (DEAH-box helicase 36)
- DHX9 (DExH-box helicase 9)
- DNA2 (DNA replication helicase/nuclease 2)
- DNAAF11 (dynein axonemal assembly factor 11)
- DNAAF19 (dynein axonemal assembly factor 19)
- DNAAF4 (dynein axonemal assembly factor 4)
- DNAH11 (dynein axonemal heavy chain 11)
- DRC1 (dynein regulatory complex subunit 1)
- DRC4 (dynein regulatory complex subunit 4)
- EFEMP1 (EGF-like fibulin extracellular matrix protein 1)
- EMD (emerin)
- ERCC1 (ERCC excision repair 1, endonuclease non-catalytic subunit)
- ERCC2 (ERCC excision repair 2, TFIIH core complex helicase subunit)
- ERCC5 (ERCC excision repair 5, endonuclease)
- ERCC6 (ERCC excision repair 6, chromatin remodeling factor)
- EXO1 (exonuclease 1)
- FBN1 (fibrillin 1)
- FEN1 (flap structure-specific endonuclease 1)
- GSTT1 (glutathione S-transferase theta 1)
- H2AX (H2A.X variant histone)
- HDAC1 (histone deacetylase 1)
- HDAC8 (histone deacetylase 8)
- HIF1A (hypoxia inducible factor 1 subunit alpha)
- HOXA5 (homeobox A5)
- HSF1 (heat shock transcription factor 1)
- HSF4 (heat shock transcription factor 4)
- IFIH1 (interferon induced with helicase C domain 1)
- IGF1 (insulin like growth factor 1)
- IKBKG (inhibitor of nuclear factor kappa B kinase regulatory subunit gamma)
- ITGB1 (integrin subunit beta 1)
- KAT2B (lysine acetyltransferase 2B)
- LAMC3 (laminin subunit gamma 3)
- LIG3 (DNA ligase 3)
- LMBR1 (limb development membrane protein 1)
- LMNA (lamin A/C)
- MAPK14 (mitogen-activated protein kinase 14)
- MCIDAS (multiciliate differentiation and DNA synthesis associated cell cycle protein)
- MIR134 (microRNA 134)
- MRE11 (MRE11 double strand break repair nuclease)
- MSH2 (mutS homolog 2)
- MT-TL1 (mitochondrially encoded tRNA leucine 1 (UUA/G))
- MUS81 (MUS81 structure-specific endonuclease subunit)
- MYC (MYC proto-oncogene, bHLH transcription factor)
- NBN (nibrin)
- NEIL1 (nei like DNA glycosylase 1)
- NFKB1 (nuclear factor kappa B subunit 1)
- NHEJ1 (non-homologous end joining factor 1)
- NTN4 (netrin 4)
- NUCLEOLIN (nucleolin multifunctional protein)
- ODAD2 (outer dynein arm docking complex subunit 2)
- ODAD3 (outer dynein arm docking complex subunit 3)
- ODAD4 (outer dynein arm docking complex subunit 4)
- OGG1 (8-oxoguanine DNA glycosylase)
- PARP1 (poly(ADP-ribose) polymerase 1)
- PAX3 (paired box 3)
- PCNA (proliferating cell nuclear antigen)
- PML (PML nuclear body scaffold)
- POLB (DNA polymerase beta)
- POLD1 (DNA polymerase delta 1, catalytic subunit)
- POLH (DNA polymerase eta)
- POLK (DNA polymerase kappa)
- POLN (DNA polymerase nu)
- POT1 (protection of telomeres 1)
- POU5F1 (POU class 5 homeobox 1)
- PRKCB (protein kinase C beta)
- PRKCD (protein kinase C delta)
- PRKDC (protein kinase, DNA-activated, catalytic subunit)
- PRPF19 (pre-mRNA processing factor 19)
- PURG (purine rich element binding protein G)
- RACK1 (receptor for activated C kinase 1)
- RAD18 (RAD18 E3 ubiquitin protein ligase)
- RAD51 (RAD51 recombinase)
- RAD52 (RAD52 DNA repair protein)
- RECQL (RecQ like helicase)
- RECQL4 (RecQ like helicase 4)
- RECQL5 (RecQ like helicase 5)
- RELA (RELA proto-oncogene, NF-kB subunit)
- REV1 (REV1 DNA directed polymerase)
- RMI1 (RecQ mediated genome instability 1)
- RPA1 (replication protein A1)
- RSPH4A (radial spoke head component 4A)
- SAMHD1 (SAM and HD domain containing deoxynucleoside triphosphate triphosphohydrolase 1)
- SCN5A (sodium voltage-gated channel alpha subunit 5)
- SDHC (succinate dehydrogenase complex subunit C)
- SETD5 (SET domain containing 5)
- SFRP4 (secreted frizzled related protein 4)
- SHH (sonic hedgehog signaling molecule)
- SHOX (SHOX homeobox)
- SIRT1 (sirtuin 1)
- SIRT6 (sirtuin 6)
- SLC20A1 (solute carrier family 20 member 1)
- SMARCAL1 (SNF2 related chromatin remodeling annealing helicase 1)
- SOX9 (SRY-box transcription factor 9)
- SPAG1 (sperm associated antigen 1)
- SULF2 (sulfatase 2)
- SUPV3L1 (Suv3 like RNA helicase)
- TERF2 (telomeric repeat binding factor 2)
- TERT (telomerase reverse transcriptase)
- TNNT2 (troponin T2, cardiac type)
- TOP1 (DNA topoisomerase I)
- TP53 (tumor protein p53)
- TRIM5 (tripartite motif containing 5)
- TXNIP (thioredoxin interacting protein)
- VCP (valosin containing protein)
- VIPAS39 (VPS33B interacting protein, apical-basolateral polarity regulator, spe-39 homolog)
- VPS33B (VPS33B late endosome and lysosome associated)
- WAS (WASP actin nucleation promoting factor)
- WRN (WRN RecQ like helicase)
- WRNIP1 (WRN helicase interacting protein 1)
- XRCC3 (X-ray repair cross complementing 3)
- XRCC4 (X-ray repair cross complementing 4)
- XRCC5 (X-ray repair cross complementing 5)
- XRCC6 (X-ray repair cross complementing 6)
- ZMYND10 (zinc finger MYND-type containing 10)

Set: Werner's syndrome
